Organism: Homo sapiens
Source: DGIdb

Targets (5):
- ATAD5 (ATPase family AAA domain containing 5): DTC
- SMN2 (survival of motor neuron 2, centromeric): DTC
- NPC1 (NPC intracellular cholesterol transporter 1): DTC
- RAB9A (RAB9A, member RAS oncogene family): DTC
- SMN1 (survival of motor neuron 1, telomeric): DTC

Compound: DNDI1417701
